Organism: Homo sapiens
Source: Enrichr library Enrichr Submissions TF-Gene Coocurrence
Set type: genes that most often occur with a transcription factor in gene lists submitted by users
Resource: http://amp.pharm.mssm.edu/Enrichr

Genes (299):
CNOT12 FSCN1 PIGU PRKCD ARHGEF2 MAPK1 BCR FOSL2 CTDSP2 IQSEC1 GSN CAPZB SMARCA2 TRIO FOS ATP2B1 MYO18A FLNB MYO9B ATP2A2 DAB2IP PER1 LRIG1 SMARCC2 SRCAP
INF2 POLR1G EEF2 IGF1R SORT1 ITPR1 SVIL PLXNB2 AGRN NAPSA PITRM1 ARHGDIA CAMK2G CLTC PRKCB SORL1 TNRC18 HIPK2 TRAK1 BAZ2A BHLHE40 DGKZ PXDN RAP1GAP2 HOOK1
DLGAP4 MYO5A BIN1 PPP1R12A IGF2R MAST3 PFKP JUNB ATXN2L SLC6A6 ACTB FYN PLEC APP CAMTA2 DBN1 CYFIP2 SBF1 NFIC DOCK9 CAMKK2 PKM CCND1 POLR2A CDKN1A
LMNA ANK1 LMO7 VCL CTNND1 FANCA SERPINB8 ABL2 LRP1 PPP1R9B KMT2C ADD1 ACTG1 FNBP1 HHAT CD44 SEC14L1 BAG6 PRKCSH SPEN MAPRE3 SPTAN1 CHD3 JUP ARHGEF12
STXBP1 DDR2 MADD HUWE1 KMT2B CHD6 SMAD3 ARID1A YWHAZ CDC42BPB TPCN1 ATP2B4 PLXND1 MLF2 FLNA NPPC NISCH CAMK2D KLC1 ABR PTPRF IVNS1ABP SQSTM1 MKNK2 LRRFIP1
PIP5K1C ANKRD11 MRTFA TNK2 RALGDS SRRM2 GNAS NOTCH1 DDR1 NAV1 ARID1B ANK3 SORBS2 MEF2D KIF1B CACNA1A SMARCA4 ACTN4 PLXNA1 TNIK TIAM1 NEDD4L RAPGEF2 ABCA1 VEGFA
PRRC2B PFKFB3 HSP90AA1 ABLIM1 ABCA2 WNK1 ZMIZ2 MAP4 CHD4 MYO1C JUN ZBTB7A AGO2 GAA NAV2 PRRC2A FN1 DST DNPEP ITM2C FURIN MPRIP AAK1 SYNPO AURKB
NUMA1 ACTN1 DOCK4 GSK3B ALDOA LASP1 EGR1 DAPK1 SREBF2 DYNC1H1 NCOA3 TNRC6B CLSTN1 TGFBR2 KDM6B LDLR SH3PXD2A PKN1 PI4KA ABI1 PRKCA AGAP1 KHSRP MYCBP2 DDIT4
MAPK3 PTK2B GPI PTP4A3 SIPA1L3 ATP6V0A1 NCOR2 PRG2 KALRN EIF4G3 CELSR1 PIK3R1 PKP4 TPM1 LARP1 MYH10 ABL1 TTYH3 MTSS1 MAP4K4 SYNE1 EPRS1 ACLY ZMIZ1 SIK3
TNS1 AMPD2 VAMP2 CMIP ADCY9 SORBS1 BAIAP2 GLUL SIPA1L1 NCKAP1 PLPP3 THRA GIT1 HDAC5 IRS2 HOOK2 FASN DPYSL2 PDPK1 ATP1A1 AKAP13 OSBPL8 ATXN1 TJP2 MACF1
UBR4 ZYX PTPRJ PRNP MYH9 BCL9L SRC PHLDB1 MAP1B GAS7 FGFR1 ZFP36L1 NFIX STAT3 GAPDH TLN1 PDXK RTN4 GSE1 PITPNM2 RERE CELF2 ZMYND8 CIC ITPR3
TRAF3 MARK2 TNS3 MBNL1 ULK1 PPP3CA PSAP DLC1 PRKCE PDE4DIP HDAC7 SPTBN1 NDRG1 MAPK8IP3 DUSP1 ADD3 DNM1 DLG4 BPTF PLD3 SPAG9 AHNAK HTT PTPRS

Set: MINK1
